Organism: Xenopus tropicalis
Source: Gene Ontology annotations
Aspect: biological process
Evidence codes: IBA biological aspect of ancestor; IEA electronic annotation; ISS sequence or structural similarity

Genes annotated directly (2):
- fmr1 (fragile X messenger ribonucleoprotein 1): acts upstream of or within, ISS | involved in, IBA
- guf1 (GTP binding elongation factor GUF1): acts upstream of or within, IEA | involved in, IBA

Genes annotated directly: acts upstream of or within, ISS (5):
- cirbp (cold inducible RNA binding protein)
- cpeb3 (cytoplasmic polyadenylation element binding protein 3)
- pym1 (PYM homolog 1, exon junction complex associated factor)
- tent5b (terminal nucleotidyltransferase 5B)
- zcchc4 (zinc finger CCHC-type containing 4)

Genes annotated directly: involved in, IBA (10):
frx1l, fxr1, larp1, larp1b, larp4, larp4b, prr16, ssb, upf3a, upf3b

Further genes annotated to more specific terms (13):
- cnbp (CCHC-type zinc finger nucleic acid binding protein)
- dazl (deleted in azoospermia-like)
- dhx29 (DEAH-box helicase 29)
- eif5a2
- habp4 (hyaluronan binding protein 4)
- jmjd4 (jumonji domain containing 4)
- lin28a (lin-28 homolog A)
- nck1 (NCK adaptor protein 1)
- nck2 (NCK adaptor protein 2)
- rmnd1 (required for meiotic nuclear division 1 homolog)
- sh3bgrl (SH3 domain binding glutamate-rich protein like)
- trub2 (TruB pseudouridine (psi) synthase family member 2)
- uqcc2 (ubiquinol-cytochrome c reductase complex assembly factor 2)

GO term: positive regulation of translation
Any process that activates or increases the frequency, rate or extent of the chemical reactions and pathways resulting in the formation of proteins by the translation of mRNA or circRNA.
Identifier: GO:0045727
Synonyms: positive regulation of protein anabolism; positive regulation of protein biosynthesis; positive regulation of protein biosynthetic process; positive regulation of protein formation; positive regulation of protein synthesis; up regulation of protein biosynthetic process
Parent terms: is a regulation of translation; is a positive regulation of gene expression; is a positive regulation of protein metabolic process
Regulates: positively regulates translation
Child terms with annotated genes: positive regulation of translation in response to stress (2); positive regulation of translational elongation (1); positive regulation of translational termination (2); positive regulation of translational initiation (4); positive regulation of mitochondrial translation (3); positive regulation of cytoplasmic translation (2)
